Organism: Mus musculus
Source: Alliance of Genome Resources disease annotations
Evidence codes: IEA electronic annotation

Associated genes (27):
- Col5a2 (collagen, type V, alpha 2): marker via orthology, IEA based on COL5A2 (Hsa)
- Ptpn1 (protein tyrosine phosphatase, non-receptor type 1): marker via orthology, IEA based on PTPN1 (Hsa)
- Cat (catalase): marker via orthology, IEA based on CAT (Hsa)
- Ager (advanced glycosylation end product-specific receptor): marker via orthology, IEA based on AGER (Hsa)
- Calu (calumenin): marker via orthology, IEA based on CALU (Hsa)
- Flt1 (FMS-like tyrosine kinase 1): marker via orthology, IEA based on FLT1 (Hsa)
- Timm44 (translocase of inner mitochondrial membrane 44): marker via orthology, IEA based on TIMM44 (Hsa)
- Map3k8 (mitogen-activated protein kinase kinase kinase 8): marker via orthology, IEA based on MAP3K8 (Hsa)
- Pparg (peroxisome proliferator activated receptor gamma): implicated via orthology, IEA based on PPARG (Hsa)
- Cald1 (caldesmon 1): marker via orthology, IEA based on CALD1 (Hsa)
- Serpinf1 (serine (or cysteine) peptidase inhibitor, clade F, member 1): implicated via orthology, IEA based on SERPINF1 (Hsa)
- Bcor (BCL6 interacting corepressor): implicated via orthology, IEA based on BCOR (Hsa)
- Ccl12 (C-C motif chemokine ligand 12): marker via orthology, IEA based on CCL2 (Hsa) | implicated via orthology, IEA based on CCL2 (Hsa)
- Slit2 (slit guidance ligand 2): marker via orthology, IEA based on SLIT2 (Hsa)
- Rbp4 (retinol binding protein 4, plasma): marker via orthology, IEA based on RBP4 (Hsa)
- Enpp2 (ectonucleotide pyrophosphatase/phosphodiesterase 2): marker via orthology, IEA based on ENPP2 (Hsa)
- Il6ra (interleukin 6 receptor, alpha): marker via orthology, IEA based on IL6R (Hsa)
- Srsf6 (serine and arginine-rich splicing factor 6): implicated via orthology, IEA based on SRSF6 (Hsa)
- Mir423 (microRNA 423): marker via orthology, IEA based on MIR423 (Hsa)
- Pdgfb (platelet derived growth factor subunit B): marker via orthology, IEA based on PDGFB (Hsa)
- Adipoq (adiponectin, C1Q and collagen domain containing): marker via orthology, IEA based on ADIPOQ (Hsa)
- Ccl2 (C-C motif chemokine ligand 2): implicated via orthology, IEA based on CCL2 (Hsa) | marker via orthology, IEA based on CCL2 (Hsa)
- Coro1c (coronin, actin binding protein 1C): marker via orthology, IEA based on CORO1C (Hsa)
- Col6a3 (collagen, type VI, alpha 3): marker via orthology, IEA based on COL6A3 (Hsa)
- Vegfa (vascular endothelial growth factor A): implicated via orthology, IEA based on Vegfa (Rno)
- Serpine1 (serine (or cysteine) peptidase inhibitor, clade E, member 1): implicated via orthology, IEA based on SERPINE1 (Hsa) | marker via orthology, IEA based on SERPINE1 (Hsa)
- Ccn1 (cellular communication network factor 1): marker via orthology, IEA based on CCN1 (Hsa)

Disease: proliferative diabetic retinopathy
This advanced, severe stage of diabetic retinopathy mainly occurs when many of the blood vessels in the retina close, preventing sufficient blood flow. In an attempt to supply blood to the area where the original vessels closed, the retina responds by growing new blood vessels, which is called neovascularization.
Identifier: DOID:13207
Synonyms: High risk PDR; High risk proliferative diabetic retinopathy; High risk proliferative retinopathy; PDR
Parent terms: is a diabetic retinopathy
